Organism: Homo sapiens
Source: Harmonizome dataset Pathway Commons Protein-Protein Interactions
Set type: interacting protein
Association: protein-protein associations from low-throughput or high-throughput protein-protein interaction data
Measurement: association by data aggregation

Genes (16):
GRK7, GRK4, UBC, SSTR1, GRK2, GRK1, PEX5, GOPC, CORT, SST, PDZK1, GRK5, ADCY10, DRD2, GRK3, GRK6

Set: SSTR5
somatostatin receptor 5. Somatostatin and its related peptide cortistatin exert multiple biological actions on normal and tumoral tissue targets by interacting with somatostatin receptors (SSTRs). The protein encoded by this gene is one of the SSTRs, which is a multi-pass membrane protein and belongs to the G-protein coupled receptor 1 family. The activity of this receptor is mediated by G proteins which inhibit adenylyl cyclase, and different regions of this receptor molecule are required for the activation of different signaling pathways. A mutation in this gene results in somatostatin analog resistance. Alternatively spliced transcript variants have been identified in this gene.[provided by RefSeq, Feb 2010] (NCBI Entrez Gene Database, 6755)
Link: http://www.ncbi.nlm.nih.gov/gene/6755
